coenzyme metabolic process
Homo sapiens, Harmonizome dataset GO Biological Process Annotations 2015

The chemical reactions and pathways involving coenzymes, any of various nonprotein organic cofactors that are required, in addition to an enzyme and a substrate, for an enzymatic reaction to proceed. (Gene Ontology, GO_0006732)

Link: http://amigo.geneontology.org/amigo/term/GO:0006732
Set type: biological process

Genes (198):
COQ2, OCLN, AHCY, NAMPT, SLC25A1, PTGIS, G6PD, PDSS1, SLC25A32, ACSL1, ACOT8, GCH1, MOCS2, ASPDH, SLC19A1, MLYCD, NMNAT1, TP53I3, KMO, FMO1, OGDH, GPAT4, MAT2A, AADAT, LIPT2,
NADSYN1, CYP4F11, MCEE, MCCC2, THTPA, DGAT1, PDXK, RPE, ACOT4, ME1, ACSL5, SHMT2, APIP, TALDO1, MTHFD2, NADK2, HMGCR, ALDOB, NAXE, PCK2, FOLH1, COQ4, ACOT7, PDZD11, TPK1,
PGLS, ELOVL6, GPHN, QDPR, SLC46A1, RPEL1, GART, UBIAD1, GCK, CYP4F2, MAT2B, FPGS, DCXR, OXSM, AHCYL2, PDHA1, PANK4, TECR, GPAM, BHMT, PGD, PANK1, FDXR, SUCLA2, HSD17B4,
COQ9, CYB5R4, TYMS, FAR2, HAAO, MDH2, GPD1, DGAT2, COQ6, TPI1, MTHFD1, THEM5, ACSS2, HMGCL, PNPO, PMVK, H6PD, DCAKD, ACOT2, SHMT1, RFK, GLYR1, NFS1, SLC5A6, ACSL4,
IDH3B, ACACA, PPCDC, MDH1, AFMID, PCBD1, TDO2, SUCLG1, ACOT1, FAR1, PDHB, ELOVL4, NADK, IDH1, HSD17B12, MTHFD1L, NAPRT, CBR3, ACSM2A, FLAD1, PCBD2, NMNAT2, KCNAB2, COQ7, KYNU,
MOCS1, ACOT12, FMO2, SLC25A16, PIPOX, ALDH1L1, SUCLG2, ATIC, GLYAT, NMRK2, COASY, ACSS1, ACACB, NUDT12, ELOVL5, DLST, MTRR, NMNAT3, PTGS2, HIBADH, LDHB, PPCS, ELOVL2, MVD, VNN2,
MRI1, GPD1L, BHMT2, PNP, CROT, COQ3, MOCOS, NAXD, PANK2, NUDT7, PDSS2, ACLY, COQ8A, PTS, MTHFR, GCDH, ACOT9, AHCYL1, DHFR2, MOCS3, ELOVL1, AASDHPPT, FOLR1, MTHFD2L, TKT,
AASS, NMRK1, QPRT, PANK3, VNN1, SPR, ELOVL7, ELOVL3, FTCD, ACSL6, LIAS, ALDH1L2, BAAT, FASN, CYP4F12, ACSM4, RPIA, COQ5, NOX1, MVK, DHFR, MAT1A, GNMT
